# ventricular septum morphogenesis

Organism: Homo sapiens
Source: Harmonizome dataset GO Biological Process Annotations 2025
Set type: biological process
Association: gene-biological process associations from curated gene annotations
Measurement: association by literature curation

The developmental process in which a ventricular septum is generated and organized. A ventricular septum is an anatomical structure that separates the lower chambers (ventricles) of the heart from one another. (Gene Ontology, GO_0060412)

Genes (29):
- PROX1 (prospero homeobox 1)
- SLIT2 (slit guidance ligand 2)
- HEY2 (hes related family bHLH transcription factor with YRPW motif 2)
- SMAD7 (SMAD family member 7)
- NKX2-5 (NK2 homeobox 5)
- SLIT3 (slit guidance ligand 3)
- BMP4 (bone morphogenetic protein 4)
- TGFB2 (transforming growth factor beta 2)
- HEYL (hes related family bHLH transcription factor with YRPW motif like)
- TGFBR3 (transforming growth factor beta receptor 3)
- ZFPM2 (zinc finger protein, FOG family member 2)
- SMAD4 (SMAD family member 4)
- NOTCH1 (notch receptor 1)
- NOG (noggin)
- TGFBR2 (transforming growth factor beta receptor 2)
- LOC102724023 (glutamine amidotransferase class 1 domain containing 3B)
- ZFPM1 (zinc finger protein, FOG family member 1)
- SOX11 (SRY-box transcription factor 11)
- SOX4 (SRY-box transcription factor 4)
- ADAMTS19 (ADAM metallopeptidase with thrombospondin type 1 motif 19)
- TGFBR1 (transforming growth factor beta receptor 1)
- ROBO1 (roundabout guidance receptor 1)
- ACVR1 (activin A receptor type 1)
- CITED2 (Cbp/p300 interacting transactivator with ED-rich tail 2)
- BMPR2 (bone morphogenetic protein receptor type 2)
- HEY1 (hes related family bHLH transcription factor with YRPW motif 1)
- BMPR1A (bone morphogenetic protein receptor type 1A)
- ROBO2 (roundabout guidance receptor 2)
- APLNR (apelin receptor)

Link: http://amigo.geneontology.org/amigo/term/GO:0060412
